Organism: Canis lupus familiaris
Source: Gene Ontology annotations
Aspect: molecular function
Evidence codes: IBA biological aspect of ancestor; IEA electronic annotation; ISS sequence or structural similarity

Genes annotated directly (2):
- YJEFN3 (YjeF N-terminal domain containing 3): enables, IEA
- NAXE: enables, IEA; IBA; ISS

GO term: NAD(P)HX epimerase activity
Catalysis of the reactions: (6R)-NADHX = (6S)-NADHX and (6R)-NADPHX = (6S)-NADPHX.
Identifier: GO:0052856
Parent terms: is a racemase and epimerase activity
